Organism: Escherichia coli K-12
Source: Gene Ontology annotations
Aspect: biological process
Evidence codes: IDA direct assay

Genes annotated directly (1):
- rsd (regulator of sigma D): acts upstream of or within, IDA PMID:29915072

GO term: positive regulation of nucleotide catabolic process
Any process that activates or increases the frequency, rate or extent of the chemical reactions and pathways resulting in the breakdown of nucleotides.
Identifier: GO:0030813
Synonyms: positive regulation of nucleotide breakdown; positive regulation of nucleotide catabolism; positive regulation of nucleotide degradation; up regulation of nucleotide catabolic process; up-regulation of nucleotide catabolic process; upregulation of nucleotide catabolic process
Parent terms: is a positive regulation of catabolic process; is a regulation of nucleotide catabolic process; is a positive regulation of nucleotide metabolic process
Regulates: positively regulates nucleotide catabolic process
